Organism: Mus musculus
Source: Alliance of Genome Resources disease annotations
Evidence codes: IEA electronic annotation

Associated genes (10):
- Bok (BCL2-related ovarian killer): implicated via orthology, IEA based on Debcl (Dme)
- Casp2 (caspase 2): implicated via orthology, IEA based on Dronc (Dme)
- Gstp1 (glutathione S-transferase, pi 1): implicated via orthology, IEA based on GSTP1 (Hsa)
- Gstp2 (glutathione S-transferase, pi 2): implicated via orthology, IEA based on GSTP1 (Hsa)
- Gstp3 (glutathione S-transferase pi 3): implicated via orthology, IEA based on GSTP1 (Hsa)
- Pink1 (PTEN induced putative kinase 1): implicated via orthology, IEA based on Pink1 (Dme)
- Slco1b2 (solute carrier organic anion transporter family, member 1b2): marker via orthology, IEA based on SLCO1B3 (Hsa)
- Trp53 (transformation related protein 53): implicated via orthology, IEA based on p53 (Dme)
- Trp63 (transformation related protein 63): implicated via orthology, IEA based on p53 (Dme)
- Trp73 (transformation related protein 73): implicated via orthology, IEA based on p53 (Dme)

Further genes annotated to more specific terms (2):
Dnaaf1, Myd88

Disease: testicular cancer
A male reproductive system cancer that is located in the testicles.
Identifier: DOID:2998
Synonyms: cancer of testis; cancer of the testes; childhood neoplasm of the testis; malignant tumor of testis; pediatric testicular neoplasm; testicular cancers
Parent terms: is a endocrine gland cancer; is a male reproductive organ cancer; is a Testicular Neoplasms
Child terms with annotated genes: testicular lymphoma (1); testicular germ cell cancer (1)
